follicle-stimulating hormone signaling pathway
Rattus norvegicus, Gene Ontology annotations

A G protein-coupled receptor signaling pathway initiated by follicle-stimulating hormone binding to its receptor on the surface of a target cell, and ending with the regulation of a downstream cellular process.

Identifier: GO:0042699
Synonyms: follicle stimulating hormone signaling pathway; follicle stimulating hormone signalling pathway; follicle-stimulating hormone signalling pathway
Parent terms: is a G protein-coupled receptor signaling pathway; is a ovulation cycle process; part of ovarian follicle development
Aspect: biological process
Evidence codes: IBA biological aspect of ancestor; IDA direct assay; IEA electronic annotation; IEP expression pattern; IMP mutant phenotype; ISO sequence orthology; TAS traceable author statement

Genes annotated directly (9):
- Adrm1 (ADRM1 26S proteasome ubiquitin receptor): involved in, ISO
- Arrb1 (arrestin, beta 1): involved in, IDA PMID:16899567; IEA
- Arrb2 (arrestin, beta 2): involved in, IDA PMID:16899567; IEA
- Cenpi (centromere protein I): involved in, IEP PMID:7758824
- Fshb (follicle stimulating hormone subunit beta): acts upstream of or within, ISO | involved in, TAS PMID:2504572; IBA
- Fshr (follicle stimulating hormone receptor): acts upstream of or within, ISO | involved in, IDA PMID:12145341; IDA PMID:16598027; IDA PMID:16899567; IBA; 2 more
- Grk2 (G protein-coupled receptor kinase 2): involved in, IDA PMID:16899567
- Myh9 (myosin, heavy chain 9): involved in, IMP PMID:20068007
- Slit2 (slit guidance ligand 2): involved in, IEA
